MP_ABDOMINAL_SITUS_ABNORMALITY
Mus musculus, MSigDB 2026.2.Mm, Mammalian Phenotype Ontology

an abnormality of the abdominal situs, i.e., of the sidedness of the abdomen and its organs

Exact source: MP:0031284

Members (22):
Dnai1, Rpgrip1l, Ciroz, 1700093K21Rik, Daw1, Drc1, Mosmo, Dnah11, Ift27, Invs, Megf8, Foxh1, Dnaaf2, Nek8, B9d2, Dnaaf4, Dnaaf3, Ccdc39, Dnah5, Odad2, Cfap53, Anks6
